positive regulation of neuron differentiation (GO:0045666)
Gallus gallus, miEAA, GO Annotations indirect mature

microRNAs (2):
gga-miR-23b-5p, gga-miR-199-5p
